Organism: Homo sapiens
Source: miEAA, GO Annotations indirect mature

microRNAs (36):
- hsa-miR-4784
- hsa-miR-4441
- hsa-miR-6754-5p
- hsa-miR-765
- hsa-miR-4756-5p
- hsa-miR-4450
- hsa-miR-29a-3p
- hsa-miR-7106-5p
- hsa-miR-4481
- hsa-miR-6077
- hsa-miR-1251-3p
- hsa-miR-29c-3p
- hsa-miR-4739
- hsa-miR-196a-5p
- hsa-miR-6857-5p
- hsa-miR-3150b-3p
- hsa-miR-2467-3p
- hsa-miR-186-3p
- hsa-miR-93-5p
- hsa-miR-4693-3p
- hsa-miR-29b-3p
- hsa-miR-6758-5p
- hsa-miR-4644
- hsa-miR-4270
- hsa-miR-185-5p
- hsa-miR-3065-3p
- hsa-miR-4745-5p
- hsa-miR-3688-3p
- hsa-miR-7-5p
- hsa-miR-4773
- hsa-miR-503-3p
- hsa-miR-1321
- hsa-miR-6856-5p
- hsa-miR-4281
- hsa-miR-4306
- hsa-miR-4449

microRNA set: adenine transport (GO:0015853)
